microRNA set: Smg7
Species: Mus musculus
Database: miEAA, miRTarBase mature

microRNAs (6):
- mmu-miR-15a-5p
- mmu-miR-324-3p
- mmu-miR-329-3p
- mmu-miR-362-3p
- mmu-miR-667-3p
- mmu-miR-7b-5p
